# hsa-miR-3713

Organism: Homo sapiens
Source: Enrichr library TargetScan microRNA 2017
Set type: predicted targets of a microRNA
Resource: http://www.targetscan.org/

Genes (1003):
AAK1, AASS, ABCB5, ABCC4, ABCC6, ABHD12B, ABHD17C, ABHD5, ABI1, ABI2, ABR, ACKR4, ACTC1, ADAM17, ADAMTS5, ADCY2, ADD3, ADIPOR2, ADM2, AFAP1, AFAP1L1, AFDN, AFF1, AGBL4, AGO1,
AGPAT1, AGPS, AHCYL2, AHRR, AIDA, AK3, AK8, AKAP11, AKAP13, AKAP14, ALDH1A3, ALDH5A1, ALDH8A1, ALPK3, ALX4, ANGPTL7, ANKIB1, ANKRD20A1, ANKRD20A2P, ANKRD20A3P, ANKRD20A4P, ANKRD33B, ANKRD34B, ANKRD50, ANKRD52,
AP2B1, APBB2, APOL1, APOL2, APOL3, APOL4, APOLD1, APP, APPBP2, ARF6, ARFIP2, ARHGAP19, ARHGAP21, ARHGAP32, ARHGEF26, ARHGEF28, ARHGEF38, ARHGEF7, ARID5B, ARK2C, ARL15, ARL4A, ARNT, ASB4, ASIC4,
ATAT1, ATCAY, ATE1, ATF7IP2, ATG10, ATG12, ATP11A, ATXN1, AURKA, BACH1, BAGE2, BAGE3, BAGE4, BAGE5, BATF2, BAZ1A, BAZ2B, BCAT1, BCAT2, BCL11A, BCL6B, BHLHE41, BMF, BMPR1A, BMPR2,
BNC2, BORCS5, BRCC3, BRD1, BRWD1, BSN, BTLA, BTN3A2, BTNL9, C10orf90, C11orf87, C15orf62, C1orf116, C1orf21, C1QTNF8, C1QTNF9, C5orf47, C6orf132, C7, C8orf82, C9orf72, CABP4, CACNG8, CACUL1, CALD1,
CALU, CAMK2D, CANT1, CAPN5, CASK, CBFA2T2, CCDC141, CCDC149, CCDC175, CCDC198, CCDC50, CCN1, CCND3, CCNF, CCP110, CCRL2, CCSAP, CD109, CD248, CD300LG, CD36, CD83, CDADC1, CDC23, CDC50A,
CDCP1, CDH11, CDH20, CDIN1, CDK1, CDK18, CDKN2B, CDS2, CEBPA, CEBPG, CEP104, CFAP119, CFAP263, CFAP97, CFLAR, CHAC2, CHD3, CHD8, CHKA, CHM, CHML, CHRNA2, CHST1, CHST3, CHTF8,
CIPC, CISD2, CLDN12, CLEC12B, CLEC2D, CLMN, CLRN1, CLSPN, CLTC, CLVS1, CLXN, CMKLR1, CMTM4, CNGB1, CNGB3, CNIH1, CNTN2, COA3, COG8, COL12A1, COL5A2, COMMD10, COMMD2, COX10, COX6B2,
CPLX2, CRAMP1, CREBZF, CRIPT, CRISPLD1, CROT, CTCFL, CTDSPL, CTNS, CTSL, CTSV, CTXN2, CUL3, CXADR, CYB5D2, CYBB, CYLC2, CYSLTR2, DAAM1, DAZ1, DAZ2, DAZ3, DAZ4, DCAF4L1, DCAF5,
DCHS2, DCP1A, DCP2, DCTN5, DCUN1D1, DDHD1, DDX51, DENND6A, DESI2, DFFA, DGKI, DHX8, DIP2A, DISC1, DLGAP2, DNAJB12, DNAJB9, DNAJC25-GNG10, DNAJC5, DNAJC6, DNAL1, DNASE1L1, DNM1L, DNM3, DOT1L,
DPAGT1, DPY19L4, DSC2, DSN1, DSTYK, DTL, DUSP16, DUSP29, EEF2K, EEPD1, EFCAB14, EFNA5, EFS, EIF2B2, EIF3L, EIF4EBP2, EIF5A2, ELAPOR1, ELK4, ELOA, EML1, ENAM, ENSA, EPHA10, EPM2A,
EPPIN, ERC2, ERCC4, ERLIN2, ERMAP, ESPNL, ESR1, ETV6, EVI5, F2RL2, FAAP20, FAIM2, FAM131B, FAM133B, FAM184B, FAM76A, FAM81A, FAN1, FASLG, FAT3, FBLIM1, FBXL20, FBXO11, FBXO28, FCER2,
FCGR1A, FCGR1BP, FCHO2, FCRL2, FGF1, FGF11, FGFRL1, FHIP2A, FIBIN, FLRT2, FLVCR1, FOXA3, FOXF2, FOXK1, FOXN3, FOXP2, FPR3, FSTL1, FUT2, FUT9, GAB1, GABRB2, GAGE1, GAL3ST3, GALK2,
GALNS, GALNT15, GCNT1, GDAP1, GDAP1L1, GDPD1, GEMIN7, GET1, GIN1, GJC1, GLP1R, GNA13, GNAI3, GNAQ, GNG10, GNL3L, GOLGA7B, GOLGA8A, GOLGA8B, GPC6, GPR26, GRAMD2B, GRIN2A, GSK3B, GTF3C1,
GTPBP10, GUCY1B1, H2AZ2, HBS1L, HDAC8, HDC, HELLS, HEMK1, HEMK2, HHLA1, HK2, HMGB3, HMGN2, HNF1A, HNF4G, HNRNPLL, HOXA10, HOXD13, HPCA, HS6ST3, HSD17B11, HSD17B8, HSPA13, HSPA4L, HSPB8,
HTR1F, IDH3A, IDO2, IGF2, IGF2BP1, IL1RAP, ILF3, IMPA1, ING5, INO80D, IRAG1, IREB2, ISX, ITGA3, ITIH5, ITPRID1, IYD, JADE1, JHY, JMY, JTB, KAT2B, KAT7, KAZN, KCNG3,
KCNJ14, KCNQ3, KCTD16, KDM1B, KDM4C, KIAA1217, KIAA1328, KIAA2013, KIRREL2, KLHDC10, KLHDC7A, KLHL2, KLHL5, KLHL8, KLK2, KLRC1, KPNA1, KPNA3, KRAS, KRT80, KRTAP2-4, KRTAP4-7, KRTAP4-9, KSR2, L3MBTL1,
LAMC2, LAX1, LCN10, LDAH, LDLRAD2, LGR6, LGSN, LIMCH1, LIN28B, LINC02693, LINC02915, LINC03040, LMO7, LOX, LOXL3, LPP, LRCH3, LRRC55, LRRK1, LTBP2, LUZP1, LYRM4, LYRM7, MACC1, MACIR,
MACROD2, MAML2, MAN1A2, MAP1B, MAP3K13, MAP3K3, MAP3K9, MAPK1IP1L, MARCHF7, MAVS, MBD1, MBNL3, MBOAT4, MBP, MBTD1, MCC, MCRIP1, MCTP1, MCTP2, MCTS1, MCUR1, MDC1, MEAK7, MED29, MED31,
MEGF11, MEGF6, MEGF8, MEOX1, MET, MFSD1, MFSD6, MGAT4B, MICAL3, MID1, MIMS2, MITF, MKLN1, MKRN1, MMGT1, MMP9, MMS22L, MNT, MPIG6B, MRPL17, MRPL49, MRTFB, MSL1, MTCL1, MTHFS,
MTMR10, MTMR11, MTMR9, MTNAP1, MTR, MTRF1L, MVB12B, MXRA5, MYO10, NAA15, NAA38, NAB1, NARS1, NATD1, NAV1, NCAN, NCAPH, NCBP2, NDFIP1, NDFIP2, NEDD4, NEDD4L, NEFL, NEIL2, NEK11,
NFATC2IP, NFE2L1, NHLRC3, NHS, NHSL3, NIPA1, NIPAL3, NKAIN2, NKTR, NLGN2, NLRC5, NLRP9, NOL4, NOL9, NOTCH2, NR2E3, NR4A3, NRCAM, NRSN1, NSD2, NSFL1C, NSUN7, NT5C2, NUCKS1, NUP35,
NXPH2, OBSL1, OCLN, ODF2L, OPALIN, ORC4, OSBPL9, P2RY13, P2RY8, PAIP2B, PANK1, PAPSS2, PARP14, PATE2, PAX7, PCBP4, PCDH19, PCDHB12, PCID2, PCLO, PCNP, PCNT, PCSK7, PDE10A, PDE2A,
PDE4B, PDE5A, PDE6G, PDF, PDIA4, PDLIM5, PDZD2, PEBP4, PERP, PEX13, PFN2, PGAP3, PGC, PGM2L1, PHF14, PHF2, PHF20, PHF21A, PHF6, PHLPP2, PI15, PIBF1, PIGK, PIK3CD, PIK3R6,
PLA2G2D, PLAAT3, PLAC8, PLB1, PLEKHB1, PLEKHG2, PLEKHG7, PLG, PLGLB1, PLGLB2, PLXNA4, PM20D2, PNPLA4, PNRC2, POC1B, POFUT1, POFUT4, POLR1F, POLR3GL, POP1, POSTN, POT1, POU2F1, POU5F2, PPARD,
PPFIA4, PPM1K, PPP1R3F, PPP2R2A, PPP2R2C, PPP2R3A, PRAMEF18, PRAMEF19, PRELID2, PRKCI, PRLR, PRMT6, PRPF39, PRPSAP1, PRRT1, PSEN1, PSMD9, PTAFR, PTAR1, PTCD3, PTCHD4, PTEN, PTPMT1, PTPN14, PTPN2,
PTPRB, PTPRQ, PUM2, PYCR3, QKI, QSER1, RAB27B, RAB3B, RAB3IP, RABIF, RAD23B, RAPGEF3, RASAL1, RASGRP4, RASSF8, RB1CC1, RBM33, RBM38, RBM43, RBM6, RCOR3, RECQL5, REEP1, RERG, RFWD3,
RGP1, RGPD1, RHBDL3, RHOH, RIC1, RICTOR, RIMKLB, RIMS2, RIOK2, RMI2, RMND5A, RNASE9, RNF114, RNF125, RNF222, RNF7, RNMT, RORA, RPE, RPL22, RPP30, RPS23, RSBN1, RSL24D1, RSPO1,
RUNX1, RUNX1T1, SAA1, SAA2, SACK1D, SAMD12, SAMD9, SATB2, SCARA5, SCCPDH, SCG5, SCML4, SCRN3, SDR42E1, SDR9C7, SEC22A, SEC23B, SELE, SELENOP, SEMA3D, SEMA3E, SEMA5A, SEPHS1, SEPTIN8, SERP2,
SERPINA10, SERPINB5, SETBP1, SETD3, SEZ6L, SFMBT2, SFXN1, SGTB, SH3GLB1, SH3TC2, SHC2, SHROOM4, SLA, SLC13A3, SLC15A2, SLC19A4P, SLC1A2, SLC25A36, SLC25A46, SLC26A1, SLC2A10, SLC2A3, SLC30A10, SLC34A1, SLC34A2,
SLC35D1, SLC35E2A, SLC35E2B, SLC39A9, SLC41A3, SLC4A8, SLC5A9, SLC66A3, SLC67A1-AS, SLC6A6, SLC7A5, SLC7A6, SLC8A3, SLCO1A2, SLCO3A1, SMAD2, SMG7, SMIM15, SMIM19, SMOC2, SMU1, SNAI1, SNCA, SNRPE, SNTB2,
SNTN, SNX18, SNX20, SNX4, SOCS4, SORCS1, SOWAHA, SOX30, SOX6, SOX7, SP1, SPATA18, SPCS2, SPDYA, SPEG, SPRR2A, SPRR2E, SPRR2F, SPRY3, SPTBN1, SREK1IP1, SRP72, SRPK2, SRPRA, SRRM2,
SRSF2, SRSF3, SSTR1, SSX2IP, ST20-MTHFS, ST6GAL1, ST6GALNAC1, STAC3, STAM2, STAU2, STBD1, STEAP4, STEEP1, STK4, STRN, STRN3, STX12, SUCLA2, SUDS3, SULT1A3, SULT1A4, SYNPO2, SYT12, TANGO2, TAX1BP1,
TBC1D30, TBC1D4, TBC1D5, TBC1D9B, TCAIM, TEAD1, TECRL, TENT5C, TENT5D, TESMIN, TET2, TFAP2B, TFDP2, TGM3, THPO, TIGD6, TIMM17A, TJP1, TLCD2, TLK1, TLL1, TLX2, TM2D2, TMBIM1, TMC2,
TMCC1, TMEM107, TMEM120B, TMEM132D, TMEM154, TMEM170B, TMEM185B, TMEM192, TMEM50A, TMEM63C, TMEM97, TMOD2, TMPRSS11BNL, TMTC4, TMX3, TNFAIP2, TNFRSF10D, TNFRSF9, TNFSF11, TNFSF4, TNPO2, TNRC6B, TOB1, TOR1AIP2, TP53RK,
TPK1, TPX2, TRA2B, TRAPPC5, TRDMT1, TRIM13, TRIM2, TRIM32, TRIM36, TRIM44, TRIM58, TRIM62, TRIM66, TRIM7, TRIOBP, TRMT5, TRMT9B, TRPC1, TRPM6, TRPS1, TSC1, TSN, TSPAN10, TSPAN3, TTC23,
TTC9, TTPAL, TUSC1, TXNDC16, TYW3, UBE2D3, UBE2D4, UBN2, UGGT1, UHMK1, ULK2, UPF1, UQCC6, UQCR11, USF2, USP13, USP31, VANGL1, VAT1, VAT1L, VCF1, VGLL3, VIPR2, VKORC1L1, VPS13D,
VPS37A, VPS45, VPS53, VTCN1, WDFY3, WDR17, WDR19, WDR26, WDR48, WDR5B, WNT1, WNT2, XAF1, XPNPEP3, XPR1, XRRA1, YOD1, YWHAG, ZBED10P, ZBED11, ZBTB38, ZBTB8A, ZC3H12C, ZC3H6, ZC3HAV1,
ZCCHC14, ZDHHC16, ZDHHC3, ZDHHC5, ZFP14, ZFP30, ZFP37, ZFTRAF1, ZFYVE26, ZMAT3, ZMYM2, ZMYM3, ZMYM4, ZNF146, ZNF177, ZNF22, ZNF24, ZNF250, ZNF251, ZNF254, ZNF264, ZNF266, ZNF282, ZNF286A, ZNF286B,
ZNF33A, ZNF37A, ZNF417, ZNF446, ZNF470, ZNF480, ZNF521, ZNF546, ZNF557, ZNF559-ZNF177, ZNF568, ZNF587, ZNF589, ZNF605, ZNF606, ZNF615, ZNF626, ZNF639, ZNF652, ZNF677, ZNF704, ZNF740, ZNF780A, ZNF780B, ZNF81,
ZNF814, ZNF829, ZNF831
